Pyramidal glutamatergic neuron, Cornu ammonis 1
Mus musculus, CellMarker 2.0

Papers: Cell-type specialization is encoded by specific chromatin topologies. Nature 2021 (PMID 34789882)
Tissue: Cornu ammonis 1
Condition: normal

Marker genes (2):
- Camk2a (calcium/calmodulin-dependent protein kinase II alpha): experiment (PMID 34789882)
- Wfs1 (wolframin ER transmembrane glycoprotein): experiment (PMID 34789882)
